Transcription factor: TFAP4 (transcription factor AP-4)
Organism: Homo sapiens
Source: TFLink, small- and large-scale evidence (part 5 of 5)

Targets, continued:
CNOT1, HK2, PNMA2, GCC2, DTWD2, GRK1, CYP4F11, RRAGB, UFM1, CCDC90B, TP53INP2, DRC8, FAM229B, PRXL2A, ZNF446, KPNA5, SLC6A8, TRAV6, CD8B2, WDR77, OXSM, LUZP2, STX19, ANKRA2, OTUB2,
TOMM7, TGM2, PABPC1, LUC7L3, REN, SLC6A7, PAAT, MCM10, MAGED1, HSBP1L1, C9orf72, CELF3, RANGRF, SLC39A9, ZNF75D, AK4, SCML4, FBXW7, PTCD1, PPME1, YIPF1, RASSF10, ZFP36L1, ZNF107, MBD6,
SLC6A12, NAE1, ZNF250, TSPAN15, CD248, POM121L2, CAMTA2, AP1M2, NPAS1, HSPE1-MOB4, SCML1, PIGG, THAP3, SOCS4, RPS6, CDX1, MMS22L, SCAMP4, SUMO1, ZNF215, ZNF202, RPLP1, ZBTB47, YWHAQ, BLNK,
APOL2, SRSF4, ZNF217, NCK2, CEP55, PIK3AP1, DARS1, TBC1D20, TNFRSF10B, EPPK1, RDH10, LRRC26, MRPL27, ZFR2, SLCO4A1, EIF3J, ITGB1, SUSD2, SHH, RASGRP3, PRPF38A, CCDC9, NPM3, PVR, CCDC125,
ALKBH5, PLEKHA4, SH3YL1, ZCCHC17, UBE2A, CDK5R2, IPPK, DSCAML1, NEURL1, ST13, MRPL51, ZNRF1, SLC22A8, RBPJL, CDADC1, ADAT3, C6orf62, RBP7, TRIM4, PIGL, UBAC1, ABHD13, BCAS2, RNF2, AMDHD2,
CCDC102A, PSMG2, NCKIPSD, SMS, NXF1, TNRC6B, IFT122, GCSAML, CFL2, RNF44, SDCCAG8, TVP23B, FAM221B, RYBP, NAT8, ZNF449, SH3PXD2B, GTF2A2, ZNF548, USF2, NDUFAF4, COMMD6, LGMN, ZNF781, DIABLO,
RABIF, RNASE1, PRR14, PCNX2, KIF1A, RAB26, C4orf36, ZNF438, PSMB4, EIF5A2, HYOU1, TRDV2, ATP2A2, NRDE2, CD44, TAF5L, LIMK2, A2M, GET4, RELL2, IST1, RHBG, UQCC1, CFAP70, SLC29A3,
C19orf73, MITD1, CDC37L1, VAV3, H2AC25, LIAT1, TRAV8-2, SH3BP1, TUFM, CNOT8, TBX10, ITPRID2, FGL2, UROS, ADAMTSL1, RAB5C, DPH5, ALKBH8, TFEC, TSPAN33, EXOC3, CCDC62, DNAJA1, MTREX, MOSPD1,
FAM161B, ZNF682, INHBC, SULT2A1, SENP3, SEC31B, IER3IP1, TAF6, WASHC4, MRPL13, MOSMO, HSD3B7, MAP1A, MSLN, GMPS, GNAS, RIDA, RBM24, TMEM17, MTMR12, COL16A1, FRMPD2, COPS2, TMEM59, CMTM7,
POLD1, POLR3H, QSOX1, SLC26A2, SCEL, CLK2, SIRT6, NAPEPLD, AMN1, SS18L2, ROR2, DHCR24, MTMR8, SIGLEC12, PDLIM4, ZNF189, UBL7, FHOD1, MIA-RAB4B, CCDC39, GZMM, ARHGEF17, SZRD1, TNS4, TEFM,
CEP95, SDR16C5, RNF216, LST1, HNRNPL, NDE1, NRGN, FAM50A, CCDC50, CHRNB1, KDELR2, ZNF783, SELENOO, CCDC88B, GIGYF1, HELZ2, IL1R1, IL27, BNC2, CAPN10, LMO7, MNAT1, MUC15, PNPO, SCN3A,
TMEM141, NOL6, DENND4A, SERPINA1, PEX1, ALDH3B2, ZNF367, ARPC2, PES1, SORL1, IGLV11-55, RFK, TEX19, MLKL, IDI1, RNF130, TNRC6A, ATP6V1G2, SEC22A, ARFGEF2, CMC2, ECHDC1, ISL2, SNX5, IGBP1,
UBXN2B, SARAF, CCDC38, KPNA3, RIBC2, SLC4A4, ATP6V1E1, WDR11, SLC39A10, KGD4, LSS, TRIM65, TRAPPC9, NARS2, ZNF816, DLG3, PLEKHH1, SNX18, MPHOSPH8, DOCK3, FAM131A, CRYL1, OGFR, ZNF319, KLHL5,
GATA4, TMCO5A, TEDC1, FLT3LG, CDCA8, AK6, SAFB2, NAA20, MRPL46, RPL36AL, THBS3, TTC23, MAP2K5, CEP170B, OLAH, HOXA9, CENATAC, NRM, CAPZB, ERGIC3, RPUSD3, PBX2, PRKX, BEND6, LRRC8C,
MICALL1, HNRNPUL2, ARL13B, SGPP1, SLC5A5, ROPN1L, RBAK, ATP6AP1, ARHGAP40, METTL27, SMTN, ZNF766, ATXN7L3, SLC67A1, NR5A1, SHISA4, MYB, CLIC3, CACNB4, MUC4, SMIM10L2A, SUCLG1, TAF2, C19orf33, POLN,
PRRT4, CLASRP, SEC14L1, PRSS51, MTCL3, EFNA3, MTSS1, SEMA3E, CIRSR, ZDHHC7, TBC1D9, TCEAL3, LCMT1, COMMD1, TRABD2A, LEF1, ERAP2, RASGRP1, ZSWIM2, NACA, COPA, PACS1, NSMCE1, WDFY3, GABRP,
EFTUD2, PKP4, TENT2, LY75, USB1, SEPHS2, TRIOBP, PFDN5, TP53INP1, SLC52A1, DNM2, FRS3, KREMEN1, SLC39A4, OPALIN, GDPD3, AIF1L, RESF1, NPSR1, ZNG1E, B4GALT1, ZNF222, LYRM4, EMC7, GLS2,
COX14, ROCK1, HSDL1, PEX11B, ADAM22, RPL7, MYL6B, NEFH, FAT1, DSP, PAEP, ORC3, PPP3CA, CBX8, PA2G4, TYMS, DR1, PCCA, MTCP1, FMNL1, SLC39A3, ZNF571, ARHGAP27, HERC4, EGR1,
CYBC1, KITLG, CISD3, TTLL7, KPNA1, EIF4G3, APBB3, DNAJC2, GAS1, PARP6, DYNC1LI2, ZBTB22, CSNK2B, NRCAM, BSX, ESYT1, HAPLN2, SLN, MFAP4, CCDC175, METTL2A, PSMG1, USP54, TTC9, MRPL22,
MAP2, IFI16, TAF1B, CMIP, IER5, NBL1, UBE2O, HCFC1R1, ZNRF2, RPGR, NUDT16L1, SFXN5, CAMK1D, HLA-F, DTX3L, RNASEL, CCNG2, EPHA4, THRAP3, TSLIG3B, FTO, TMEM125, SETD2, SRGAP3, YRDC,
RASSF8, RNFT2, RAPGEF4, SLC27A1, ZFP91-CNTF, IFI27L1, ARL6IP4, DOCK5, DNAJC30, B4GALT3, SEMA4C, PTGDS, MFSD6, ARHGEF1, UBTD2, KLF6, PDZK1IP1, MVP, SLC25A13, EIF3I, PPP1R16A, TRIM9, CYCS, SLC25A16, FRK,
TADA3, PHKB, ANKRD53, XRCC5, NUDT4B, SPINK5, RPL13, PAK1IP1, ADRA2A, PPP6R3, ABHD17C, PIGH, SAMHD1, MYH14, VSTM5, MAP3K9, VSTM4, UBQLN4, HMGN5, DDOST, DLG1, DUSP5, RBMXL1, TRIM71, SMG5,
TNNI3, PSTPIP1, APBB1, PLEKHG1, ACAP3, SRFBP1, RBM43, KCNQ1, TREH, VIT, MRPL55, FASTKD4, GTF2A1, P2RX6, TRMT61B, AK5, MYL6, UBP1, MBIP, GPR137C, CRTC1, RHBDL1, TBP, BST2, BTBD2,
A1BG, RMDN3, RNF149, TPX2, LFNG, ASXL2, BANF1, CLTB, SLC4A1, CSE1L, FOXQ1, UBL5, SERTAD2, TMEM248, ARMH1, SPINK2, TMEM38B, GPR108, MAST2, SUFU, PAH, HGS, CAND2, FHL3, TGFB3,
ADGB, ZNF160, FNTA, SPCS2, MYO5A, AREL1, ANXA10, CCNI, REG4, CGB2, RNF103, ZNF628, MRM2, CMC4, ZNF559, GFPT2, SCN5A, REXO5, KCTD13, AR, UBAP1, EIF3D, LGR6, CSNK1E, NR4A2,
CORO7-PAM16, CNTNAP2, IL32, PDF, G6PC1, ATOSB, TRIM52, SYNJ2BP-COX16, IGLV9-49, CIMIP5, CAPN8, TMEM237, RNF135, PUS7L, CAPZA1, MSI2, ZMYM5, CIRBP, ECH1, GOSR2, USPL1, FAM167A, TNFRSF19, VEZT, CEACAM7,
TRAV41, ELOVL2, UBR2, JUN, RPF1, SUPT7L, FAM53A, RANBP17, C2orf68, BCAP29, ZMAT5, SLC35E3, TNIP3, DUSP18, ZNF8, ZC2HC1A, SERPINA12, MED11, RTP5, RBM26, BTC, MICAL1, CCP110, TPI1, SORBS2,
DCN, NDUFB11, HADHA, PNPLA4, XPR1, DBX2, ACAD11, ZNF335, CA9, MORC3, TOR1AIP1, OLFM1, C10orf53, EHD2, PWP1, HMGN4, CALB2, FBXL19, UBQLN2, PTGR3, IQCK, ADNP2, PSMD3, ABL1, CERCAM,
PLS3, WRN, ODAM, BATF3, OR6K2, ZNF565, ATP2C2, RAB34, MLNR, PI4KB, SLC9A2, ARHGAP29, MGST3, COL20A1, ADNP, AGXT, CTXND1, CABLES1, TSNAX-DISC1, NEMP1, TRPC4AP, AAMP, KLF4, SMARCAD1, SCN4A,
PTPN6, BRPF3, NCDN, USE1, ZBTB8A, KDM2B, TTR, RAMP2, STAU2, CNOT4, SYCP1, IL17RC, GPR19, ABCC10, IL17C, PLEKHJ1, QTMAN, THNSL1, TSEN15, ERMP1, CMBL, F2R, ITIH4, PTBP3, ZFPL1,
ASXL3, SELENOT, PLEKHG3, SLCO1A2, TIGD1, SNAP91, CCRL2, RPS21, NSUN2, ERCC5, MALL, IL2RG, UBA1, TACR1, HOXD13, NPRL3, SNX21, DDX6, PLAAT4, FBXO43, ANXA8L1, CDT1, EPB41L3, CPLANE2, ELP6,
SEMA6B, UMAD1, PKHD1L1, C20orf96, ZNF417, STX16, GPD2, CCL4, MCCC2, METTL5, RNF215, TSPAN10, EXOSC1, NIBAN3, HS2ST1, MICALL2, MDGA1, RO60, UQCRC2, TAF13, CACNB2, SKIL, CEP19, RAF1, RSAD1,
SLC7A11, HMCN1, MEN1, MRPL53, PRADC1, TLR1, TCF20, SIX4, UQCC2, TGFBRAP1, NSUN5, STK11, EGR4, LONRF3, GRIN1, SMLR1, GTF2F2, VSIG10, TMEM209, UBFD1, PTPRU, ITPRIP, LAMB2, ARVCF, NT5E,
CDCA7, SH3BP5L, SLC12A7, ZMYM2, MRPL49, FAM193A, PCNT, SPATA6, YTHDF2, ARPC3, TMEM254, FBXO28, PPP1R21, HOXD4, SRBD1, TRDMT1, CEP20, RPL39, DDO, RALGAPB, INTS15, LRSAM1, DDX21, PYM1, NSA2,
TK1, UQCC4, DPH1, RAPGEF1, CPOX, LARP1B, TADA2B, APH1A, ZNF487, SPACDR, RNPS1, JMJD6, KPNA2, CLEC2A, FER, CIAO2A, LAMB3, CCDC74A, WNK1, RDH11, BET1, PRR34, RELB, MYMX, CYP4F22,
KIAA0753, GPX4, RUSC2, PLEKHG2, LMNA, CAPN3, BLTP1, HERC6, MFAP1, CCT7, GTF2H1, UBE2F-SCLY, HSP90AB1, AKR1B15, NDUFAF1, CCSER2, CD300C, EHD3, ZNF211, PI3, TMEM223, NUAK1, ATP8B2, CXCL16, CLMB,
RPRD1A, OPN3, CGAS, FYTTD1, LYPD6, DHX32, TSPAN13, NSMCE4A, CNNM3, ARRDC2, PNPLA8, PIGA, AGAP1, MRE11, SERPINB9, GABPB1, GLIS3, PLXNC1, MCM2, DBF4B, TSSK6, OTUD7A, AP1B1, CAPS2, NRIP1,
AKR1E2, CDK5R1, CORO1C, POFUT2, SMPD1, INO80B-WBP1, NUDT14, AKAP3, MRPS5, KRT9, ACTN4, PLCB1, OAS2, SCUBE2, RAB11A, KDM8, MED4, ECSIT, MYL12A, PPP1R42, VAV1, CAPN14, PPP1R26, LRRC3C, SLC38A10,
ACKR2, KCNH3, DEF6, IL34, MYH7B, PAK5, SETD1A, ZNHIT3, AGO3, SPAM1, ELF3, NEO1, NBEA, RIPOR3, TRIM56, KCNJ3, CXXC4, IL7, TCEAL9, C18orf32, SCARA5, KIAA0825, TMIE, RSPRY1, MAPK10,
EIF6, MYCN, MYNN, ANG, MED13L, ARMC12, SPTBN1, NLRC5, GAREM1, RPS17, MAP3K1, SLTM, ARFRP1, DCLK2, CDC42EP2, TMEM11, CATSPERE, EID2, TRIM75, CD81, TEX30, EIF4EBP2, RHBDL3, EYA1, SUPT16H,
BNIP3L, KIF20A, SBF1, HSPA14, RTN3, SLC10A4, HAPSTR1, TENM2, WASHC2C, TCAF2C, LDHB, AHSA2P, SLC16A9, NPC1L1, TMOD3, BEGAIN, ZNF888, HOXC4, EXOC6B, SERPINF1, RPS26, IFNAR2, AMOTL1, NFYC, HMGXB4,
NDUFB1, TMUB2, SLC30A9, TM2D2, BTRC, MIOX, ARHGAP1, B4GALNT3, MAL2, DGCR6L, EXOSC8, DGAT2, RGP1, TMED7, KRT17, ELAVL2, IFRD2, TSPAN3, CARD19, RSU1, IRAK2, MCF2L, GPR68, COMMD5, TRIM33,
ADGRB3, KRABD3, CHAF1B, ITFG1, NKD2, RXFP3, BLOC1S5-TXNDC5, RNF208, PSMB10, PLLP, CMTR1, TMEM35A, ZCCHC4, DRG1, RDM1, NWD1, ERRFI1, CAMKV, PLPP3, DOCK11, TYW3, HCN1, UBE2K, RHPN1, DOC2B,
RNF187, SERBP1, ZSCAN25, NDFIP2, RPS28, MRAP2, CXorf38, ZNF182, DAD1, DNAJC7, FAM135A, NIT2, CPT1B, VAMP1, CBS, PRPF18, ANKUB1, RBM3, PDIA6, DLL3, RNF38, CDC42EP1, CHAD, EFR3B, AK8,
CPSF6, MCM6, LRRC40, CHMP3, SPIN1, NIFK, TMSB10, FDX2, ANKRD36C, KCTD5, IPO4, TNNC1, KCTD19, XAB2, HSF2BP, MIS12, OSBPL11, LAMB1, MIMS1, CCS, PTPRT, TRERF1, ZC3HAV1, GCK, HMGB2,
ASCC2, HIC1, NAXE, DPY19L2, FGD3, PRKG2, DGKZ, FBXL4, SAP30L, ABCB9, HECW2, PRNP, FOXO1, HRH1, TRMT1, REEP6, MRTFB, POP1, PYGO1, RFX7, ASIC3, METTL15, RGL2, ZNF277, LRCH1,
NME5, POLR2B, SERPINA10, DHRS4L2, IREB2, SPIRE1, MOB4, AGRN, TOP2B, ZNF790, CACNA1G, THOC7, ZMYND19, ETS1, COX4I1, ALDH4A1, PSME4, KDM1B, C18orf21, NOG, FRMD5, KAT14, RPL11, SSPOP, H2AZ2,
ZNF133, NOTCH1, TPP1, ACAP2, MRPL21, NHERF1, SLC26A7, CHMP2B, ZHX1, COL19A1, ZBTB8B, OTUD4, ECT2L, NFXL1, TIMM50, EIF2S2, ENO4, PRUNE1, SLC35B4, ZNF236, PRIMA1, ISX, OSR2, AGL, NDNF,
CKS1B, WDR48, ZFAND3, ACSS3, RBAK-RBAKDN, MEGF9, ASTN2, HNF1A, PEPD, CPA6, BAZ1B, CDC14A, CHL1, ZNF724, ARFGAP2, TMEM238L, STK36, ANTKMT, SH3BGRL3, IMPA1, ATP8A2, CHMP4A, C1orf210, LRRC7, TTYH2,
LIN7C, STIMATE, MED20, SBSPON, MARVELD1, CACNB1, ZNF583, UBOX5, GTF2B, PDE10A, LUC7L, MRPS31, ALKBH1, UNC5D, THOP1, ZDHHC2, GOT1, SHARPIN, CLEC16A, NSUN6, MRC2, APC2, SNX7, HOXA6, UBXN6,
CPNE3, HES1, PPP2R1A, MMACHC, IRF5, NEK1, EXOC3L2, ZNF273, SLC35A2, BLVRA, NOC3L, PGAM2, USP35, RAB43, PDHX, ODAD4, TBC1D15, NSMF, MSL2, SPC25, PSMA5, TUBA1C, TAB3, HMX1, GIPC1,
NBPF26, ZRANB3, SMIM12, TAS2R9, PHACTR1, PTGER3, POLE3, RBX1, GATA3, IFIH1, CTSA, AKR1A1, MAN2A2, IMP3, LONP1, RPL3L, SPATA2, CERS5, ZFYVE19, PDE5A, PER1, ACP5, PHF1, AMFR, HSPH1,
R3HCC1L, CENPT, PRAG1, UBXN11, R3HDM4, COX15, ZNF585B, PSMD10, COL6A2, IL33R, TRMU, GK, EMID1, LRRC56, DAGLA, SEMA7A, SCAF1, VPS37B, MED25, ECM1, RND1, INAFM1, CDC14B, TAF11, KIF18B,
EPS15L1, ADRA1B, ZNF708, ZBTB40, PSMA6, SERGEF, TCP1, FKBP8, PIN4, DGLUCY, IGLV3-25, MECP2, SLC25A35, SERPINB1, GIMAP2, DGKK, TGFBR1, MARF1, SCOC, MTCH2, FBXO15, CATSPERG, EIF4B, SSRP1, WNT16,
WRAP53, FLII, LOC102723971, PRPSAP1, BHLHA9, IL5, TNNT2, NUDT19, WDHD1, MLX, DNAH17, ORC4, RRAS, TENM4, TMX2, CSF2RB, LIME1, GHITM, POGZ, DPF3, SPTAN1, AURKB, MAEA, RWDD4, IL18,
UBE2M, GLT8D1, ZNF280A, POC1B-GALNT4, RBBP4, DRD3, USP31, POLR2C, PTPDC1, MED8, SHC3, PDIA4, MCM3, GID8, DEPDC1B, DNAJC18, HADHB, PCDH7, GALNT4, PGPEP1, ALDH1A1, STX1A, LPIN2, TIA1, RSL1D1,
CYP2C8, DVL3, CAPG, DAND5, CHI3L1, CYP2J2, PFKFB1, PTCD3, PADI6, BCL2L1, EPC2, MACIR, DPAGT1, CXCL11, PNPLA7, NIPAL2, FBXO17, B9D1, SLC5A12, TYROBP, GSE1, TCFL5, KANTR, CLDN25, SLC43A1,
ITIH3, NHEJ1, TMF1, PCGF3, USP8, CRACR2A, PRKCQ, SYPL1, TRIM25, WIPI2, CYB561D2, TGIF2, SLC25A25, MRNIP, MYBPC2, FBXO46, EFCAB11, RFX4, ZBTB45, ATIC, STAMBP, FOXC1, ZSWIM6, RAB10, PLPBP,
CENPK, ZFHX3, H6PD, TXNDC5, POLD3, PDK4, UCK1, ABCB8, CAMK2G, SPIRE2, MRM3, SERPINH1, PKM, EIF2B2, TMEM164, ARMC10, TEKTIP1, LYRM7, STAG3, RPRM, SPMIP6, ZNF136, MASP2, SPEF2, GABRA2,
LYRM2, GLRX5, PRKCD, PTPRN2, TSC22D1, ANKRD65, DYNLT2B, EMP2, VMP1, CNTN5, BCL2A1, IFT56, HCLS1, NICN1, TCERG1, SNX29, VPS36, NEK7, PRMT5, CC2D2A, PLEKHM2, TOMM5, SKIDA1, TOMM22, SLIT1,
LIX1, CRIM1, EPHB3, SIGLEC15, RTL6, BRICD5, SLC27A5, CDHR5, AGPAT3, PAX9, SH3PXD2A, MLF2, C5AR1, CAVIN2, SNX16, GRB2, POLR3K, INPP5J, CCDC136, SNRPD3, TANGO6, ZNF843, SEMA4F, S100A14, TLL1,
RPRML, GLTPD2, BCR, PWWP2A, LPCAT4, CHPF, ZFAND5, SLX4, MVD, ST6GALNAC2, LBX1, OAZ1, SPTSSB, ESRRG, SMUG1, WNT10A, MED6, UBE2J1, IRAK1BP1, ZNF587B, ZNF346, HPS5, ZMYM1, SUCLA2, GP1BB,
ABI1, RIPK4, DPP3, SMG6, CPNE4, TCF3, PRR7, PLPP5, C5orf67, ASCC3, PTPRZ1, JAK2, DBI, COX20, ALDH3A1, HMGCR, GSTM4, GPR160, NPHP3, OSCP1, POT1, SMC4, CORO2B, SH2D3A, GNAI1,
SPTBN4, DEXI, NR4A1, MGA, ZNF638, FAM86C1P, DCTN2, CASP8, BLTP3A, YJU2, TMED9, ZKSCAN4, MAN1A1, PRDM10, SIRT3, TNFSF12, CAP2, CNRIP1, SSR2, SLC27A2, SHTN1, ZNF260, LETM1, OSBPL1A, SOX9,
TYSND1, LENG1, GGCX, SLC25A4, GLE1, ZNF649, YEATS2, RARG, SF3B5, SACK1H, AKIP1, CPNE7, GADL1, SERPINA6, TNIP2, FNDC4, TBCK, CIDEC, RNF39, CLDN12, ATL1, NDUFC2-KCTD14, KIF16B, SLC9A6, FSTL4,
ALDH1L2, IL12A, SEMA4B, USP15, NLRP2, RRAS2, CHRNA3, SPATA20, ATP6V1A, THY1, DOHH, ERG28, CSF1R, ZBTB33, OXSR1, DIAPH3, ZBTB10, IRF2BP2, PBX1, KIF1C, ADGRA2, ZNF653, YY1, KCNQ4, PMP22,
PTPN14, TBC1D22B, PLBD2, GDF9, ZNF652, FBXL2, NDUFB5, SNX14, PYROXD1, PPP1R14B, SPPL2A, RPS29, HNMT, GALT, PCDH18, GAD1, FNIP2, MOSPD2, STXBP2, GGH, HMGB1, PLCD1, NT5DC2, NID1, TPD52L2,
CRELD1, GPX2, ZNF230, ZNF513, SPARC, PLCXD1, DMXL1, TTC27, CAMK2D, RASA4, SLC25A38, WDPCP, FXYD3, TTK, ADORA1, SYNGAP1, NMRAL1, NFE2, CATSPERQ, PRKD2, MAN1A2, CNP, CHADL, ANKS1A, NPR3,
ST18, PPM1F, PLEKHG7, COX7B, SCX, CLPP, PTPRN, RAD21L1, TOM1L2, STOML1, RPS14, QPRT, ZBTB14, LRRN3, FBXL14, TLR7, ZNF621, PEA15, ADGRF3, TNPO2, IRF2BP1, RPS8, DLX6, USP37, IFT52,
SYNE3, UFL1, STT3A, S100A11, YBX3, SRSF9, FYCO1, TMEM161A, CLCNKA, HSF4, IFI27L2, NGDN, GHR, MBTD1, KLRC2, ZBTB21, EEF1A1, TRPC7, SP1, EIF1AY, TCTN3, C1QTNF12, DOCK1, PRXL2C, EPOR,
CCDC120, HVCN1, MCFD2, DPY19L3, LTA4H, PLCG2, INTS1, GID4, RPS25, ZNF362, MAFG, PNPLA2, DORIP1, XTBD1, RELCH, OR56A3, MOGAT1, CTDSPL, FAS, PNMT, SCAND3, SDR39U1, VCPIP1, OLFM2, ZCWPW1,
SGTB, SPATA1, RGL3, TBKBP1, DENND6A, CLN5, ARMH3, ZNF28, FBXO5, PRR5-ARHGAP8, UXT, IP6K2, TSLIG2, CREG1, SDHAF2, USP21, SYN1, MMEL1, ARF3, NEK11, NANOS1, LZTS3, DOP1B, ZNF526, KDM5D,
CAPRIN2, ALDH1L1, B4GAT1, TTC21A, DGKB, PHC3, UGT2B7, DYDC1, MRPS9, TET2, TIGD2, RWDD1, DNAJC16, CFAP221, ANKRD63, MAP7D3, MAP6, SPMAP2L, C17orf75, CHID1, AEBP2, MARK2, POTEF, VAMP8, ERBB3,
MTTP, AGO4, MIEF2, FOXL1, CLPS, DMRTA1, NUP205, PTK2B, TRAJ9, ELMOD2, RIOX1, SLC30A10, TOR1A, LRP10, GCKR, TMEM94, DOK3, ZNF321P, PICK1, CORO6, LCN15, MDH2, KIAA1217, MCTS1, EIF5B,
TRIM41, NRIP3, SERINC4, H2BC5, STC1, KIRREL2, FERRY3, CDIPT, SLC13A5, SLC15A1, ZSCAN30, PIAS4, CSKMT, IGF2BP1, ARL8B, F3, PYCR2, RBM19, TIMP1, LRIG3, CPNE2, USP25, PABIR1, EPS8L2, ZBTB3,
TMEM106A, CDKL3, ZMYND12, MNT, DIP2C-AS1, IL15RA, KRT15, INTS3, SHBG, LRRFIP2, NCOA6, CMAS, TMEM42, TAFA2, SGCE, SAXO6, MMP11, SYNJ2, EPHA7, EEF1AKMT3, PNLIPRP2, SSX2IP, SERPINB2, MYO18A, CCDC186,
ITGB8, CA4, MIF4GD, LRCOL1, TACC1, DUOX1, ARL2-SNX15, ARL5C, TERF2, PIAS1, OR9A2, PPP1R14D, MRPS22, ZCCHC9, MRPL20, FBXO6, PFAS, LCAT, ALPK2, VPS13B, BIN3, INPP1, ZNF16, CPEB3, MS4A14,
SCAMP3, MED31, ZNF232, PLBD1, SCN8A, OVOL2, LSM8, MRPS15, SHISA5, UBA2, ORC2, UBE3B, SLC39A11, LRRC17, PSMF1, FAM3A, STX1B, SYP, PLEKHF1, POLR1F, DENND5B, HDIP1, ANK2, DPF2, ASPNAT,
SUPT20H, PEX5, ENAH, NAGK, SLC6A20, BDKRB1, CLDN16, TMEM138, MEIG1, ESRP1, PROSER2, ANKS3, IMPDH1, PALM, STX6, PCSK5, LTBP1, ZNF737, LIFR, CHLSN, FAABTP, ATPAF1, LMTK3, CBLN1, RAET1G,
BRCC3, RAVER2, FBXO48, FARSB, RNF122, IFI27, SH3RF3, DUSP13B, UBE2D4, ARHGAP44, OR51B5, DIS3L2, TTC7B, KRCC1, LIN28B, FASTKD5, TRIO, SPOCK3, CLRN1, KIDINS220, ATXN7L2, NOP2, TMEM170B, ABHD18, SNTB1,
ZZEF1, TMPRSS6, LCORL, LARP1, LTF, QRICH1, ARFGAP1, SNAP25, BTBD3, KCNK4, ITGB1BP2, H2AC20, XIRP2, MSRA, LRRC8D, PIK3R1, CDNF, NADK2, ANKLE2, SPG21, CDK20, NEK9, DHTKD1, TMC7, RNF151,
ZNF320, ENDOG, TTC24, OS9, UTP11, ZBED6, ACY1, PRELID2, IL17RB, EIF3L, SYT1, ZNF429, TSLIG3C, SYNGR4, FBXO7, NME6, PRR15L, NR3C1, ESPNL, MAPKAPK5, PCDH15, CAMP, SMC1A, ABCG1, ALS2CL,
CLN6, RPS19BP1, NPLOC4, DDX46, MYOF, RRP1, CAMSAP2, NRG4, FKBP10, SNED1, RRAD, LITAF, CYB5A, MFSD11, TIRAP, HDDC3, ULBP2, SLC35B1, MYBBP1A, KCTD17, GEM, SMARCD2, KCNK2, SLC60A2, DNAJC6,
G2E3, ZCCHC24, ZNF763, PHF10, KIAA1143, ZMAT2, RSRC2, POLR2D, STK33, TMEM63C, GPRIN2, CXCL1, TBX21, TELO2, TBL1XR1, SKIC2, ZSCAN23, TMEM278, CILP2, TTC33, CIDEB, CFAP410, GNB1, USP27X, SLC25A47,
GNB2, TMEM184C, ZNF382, VGLL2, KYNU, EPB41L1, TAF8, LRP1B, SYTL3, RPS9, CCDC85B, HMGN3, SLC6A4, TRAFD1, ZNF605, GANAB, WDSUB1, ARHGAP21, TOP1, ANKRD13B, NLK, EMC2, RHNO1, HACL2, SSTR3,
FAXDC2, VWCE, ATP5F1D, HSD17B2, RYR3, MYO6, CENPP, FGFR3, SLITRK5, ID3, PRSS58, MESD, RYK, FBXW5, IPO5, PHF2, FSCN3, XPC, TRNAU1AP, SNRPN, RSPH14, SNRNP200, CFAP157, BRD3OS, STK17B,
RAB3IP, GIN1, CLTA, RBM12B, ADAMTSL2, LRP12, RGS6, MACROD2, BBS2, SPAG9, GEMIN4, ST8SIA1, GON4L, DENND10, GAN, CKS2, ITPKC, RAD18, CCNB3, SLC25A43, KIFC2, NT5DC1, PLXNA4, GPAT3, RBP4,
RPS6KA1, TSR3, L3MBTL4, KLRG2, ARAF, CAMKK1, H1-5, TC2N, SIX5, POLR3GL, B3GALNT1, ATP6V1C1, SNAI2, TERF2IP, RANBP3, GATAD1, SFTA3, UPF1, MSL1, LRPAP1, CAPRIN1, COL21A1, CYFIP1, TFAP4, TTC12,
SERINC2, GEMIN5, E2F7, CZIB, HAP1, RFX2, SULT6B1, AASDH, GALC, BEST1, HOXA10, CCDC141, RPH3AL, RASGEF1A, ZNF614, PDHA1, ZNF322, CILK1, ATP5MK, STATH, TUBA1A, ALG8, NOC2L, NR1D2, SPATC1L,
QRSL1, SERPINE1, ATF7IP2, AFDN, FREM3, CEP85L, LHX9, MDP1, MRGPRG, EXOC5, ZNF385B, PIGQ, ATP2B4, PODXL2, PSMA4, IFITM5, ATP5PF, CCL26, SLC27A3, ZNF358, ATP7A, RIMOC1, PSD3, RPS4X, POLK,
FADS2, MEGF6, ABHD1, IKBKB, PRG2, UBR7, CNST, NHERF4, ARHGAP18, RPS10, NNMT, ARL6IP5, OTUB1, ZNF106, TBC1D2B, CNBD2, CCL15-CCL14, TBC1D4, ECHDC2, SLC1A4, METTL8, MAPK8, LAP3, NAA60, STARD6,
ABRACL, YBX2, INO80B, KCNJ5, PCBP1, BAG6, CABIN1, LCN8, NANP, ZEB1, TSEN54, ATP11A, KRTAP12-2, SMAD3, RAP1B, RBSN, CLASP1, WASL, CRAT, TSTD1, BEX2, CEACAM8, AKT1, CHEK1, TMLHE,
RIIAD1, CCDC196, CCNA2, CES1, ZNF276, S100A9, IRX2-DT, LDHA, ZNF761, BMPR1B, ADSL, LSM14B, SMURF1, KBTBD4, ATOSA, VPS26C, LRP1, THAP6, DLK1, RAD9A, RGS20, ANPEP, TXN, CAMK2N1, PUS10,
CD164L2, TRBV6-8, SLC25A28, WDR83, WDR27, LRP2, GOT2, ZCCHC14, LIAS, KCNB1, NUP98, ZNF81, SLC16A3, MRTO4, GLUD1, SPDYC, RRBP1, ALLC, TPSD1, MAP3K3, SPIDR, MCIDAS, ZBTB1, SNX13, ZNF2,
EIF4ENIF1, AVPR1B, LNX1, CHD9, SMAD6, USP42, MGRN1, PLEKHA5, MC1R, HOOK1, TWIST1, ZNF354B, LY9, CDCA5, NDUFAF2, ATP4A, OTUD1, ARL11, EXOSC7, SRPX, IGHV1-24, PIANP, ITGBL1, PARVB, RIF1,
ARLN, MYO7B, RGS9BP, CCDC78, FMO5, GPC4, RPS4Y1, POU5F1, OTOA, SPNS1, ZNF430, SETD1B, TEX14, RTN4IP1, KIF6, MOB3C, C10orf143, CFAP298-TCP10L, SUMO3, HEATR5B, COA1, DHDH, DCLRE1B, PPP4R3A, FSD1,
GPC3, TTLL4, KLHL21, XPNPEP3, DNMT3A, SMAD1, CEACAM5, PHF6, ZNF426, KIF15, UQCRH, NEK3, TIPRL, GEMIN7, RHBDL2, CACYBP, PTAFR, FILIP1L, MPZ, PDE4D, POLR2G, DRC3, LHX2, DUSP6, PRCP,
PAK1, UBE2E2, STAT6, STUB1, SLC25A23, CCDC169, ALAD, PIP5KL1, KDM4D, RPS27, WDR46, SLC17A4, KLHL9, PLXNA2, FRMD8, TTC1, OPHN1, GSTM3, RHOT1, STPG3, ERP29, EGFL7, FBXO38, FKBP15, NDUFC2,
FAM186A, RPP25L, ETFA, NDC1, MBD4, PPFIBP2, STARD8, DLC1, PHF19, LYPD2, LRRIQ1, CALB1, TMBIM6, TMEM256-PLSCR3, TAP2, NFYB, KANSL1, F2RL1, ANKRD13A, FABP2, SNRK, ITK, PCLAF, ANO2, CIMIP2C,
ZNF625-ZNF20, NHSL1, SULT1C2, HUNK, NAA15, L3HYPDH, ATP5F1A, NEURL4, XRN2, TCTN1, RBCK1, PHF14, ANGPTL1, GNLY, PGP, TAMALIN, ZSWIM8, SCNN1B, STK26, JOSD2, RASA2, HSPA6, SNORC, IGKV2-30, GAB1,
CCN6, RPL28, AHNAK, TXNDC16, YME1L1, PPP1R3C, CELSR2, PTBP2, TRAM2, RABL6, NUFIP1, MRPL10, NUP43, PDE7A, CCNT1, EIF4E, BTBD9, TBC1D10A, UXS1, APOE, TCEAL8, PSME1, TBC1D19, MATN2, CFAP45,
CHN1, MED23, TGFBI, SLC35E2A, PRR13, TRMT2A, GPC2, TFPT, C19orf85, SLC25A48, RBM39, CYP2U1, UFSP2, HMGN1, WSB1, PSPC1, SYNRG, PIGY, FAM111B, GRHL1, XRCC4, TCAF1, MYO7A, HMGXB3, KRTAP13-2,
RNF19A, FERMT3, BMS1, ABI2, RAB8B, FJX1, ATP1B1, CDHR2, TNKS, ASL, ATP2B1, XRRA1, VGF, PHLDA1, POU2AF1, ZSCAN26, BTD, TRGV5, ENTPD5, ITGA2B, FAM222B, TSPAN8, PRCC, DNPEP, ZNF416,
GSX2, PDXDC1, IFNLR1, TBC1D5, PPIE, OCC1, PALLD, GALNT18, PLD4, PRR36, MTRFR, PSMB8, LMCD1, TRIM21, TRIM62, SFTA2, SRP19, SLC35G6, FUCA1, ARHGEF33, ASCC1, KIAA0040, CACNG6, RNGTT, NFATC3,
PDE12, C11orf65, NCKAP5, CHMP6, GPRC5C, ATMIN, SP8, STK3, IMPG1, TPM3, POLR3A, FAXC, CCDC134, IL17REL, KMT5B, CAMK2B, ZNF44, LAPTM4B, ACOT9, DTL, ISOC2, PLAAT5, MYO1D, COL1A1, SEMA3D,
CCDC106, TMIGD2, RPL38, NOX5, MORC2, SLC22A23, TSC22D4, MAPK9, PHYHIPL, DDX54, LRMDA, HSPA4, ECHDC3, FOLR3, DPCD, TOMM40, COX19, APOBEC1, CCDC149, AUH, DNAJC28, DISP3, FAM204A, NEU4, PSIP1,
RAPGEF6, IGLV4-69, ALPK1, VWA5A, CCDC69, ZNF750, SPHK2, MARK3, C11orf52, FXR1, ACYP2, TMCO1, TRAPPC6A, MASP1, MALT1, GART, FAM8A1, PTBP1, ADCY7, CLCN1, ABCA7, MACF1, TWF2, SHC4, SNIP1,
CYB5R1, TRAPPC12, METTL26, SLC25A40, NEK2, CHRD, PTPRO, EML2, LRRC19, FSCN1, CISD2, TRIM3, NBDY, KRT86, ARL4D, VPS52, CC2D2B, SPAG7, ZNF527, VSIG10L, CXorf58, NDUFAB1, MRPL52, ATRN, ADPRM,
TRMT1L, CSTF1, EVL, RECQL5, CPSF7, TMEM38A, RASAL1, CD160, FOXN2, UCKL1, LEPROTL1, BAG1, SLC5A9, HECTD2, TMEM186, HS3ST1, PAOX, SIMC1, FAM86B1, TRPM7, PABPC4, SPATC1, SPAST, RAB1B, DES,
STX10, CSNK2A2, GMFG, IL1RN, AMZ1, NPHS2, LRP11, DNAAF19, RRM1, SRP9, ATAD5, BRIP1, CBX7, TMEM74B, ART5, GSPT1, ZNF654, PLAGL1, TXLNB, DNAL1, SLF1, LPCAT2, ZFTA, TSLIG1, LYL1,
PDIA5, HBP1, CDO1, CD40, KCNG1, PRKAA1, GTF3C5, RPS3, C6orf118, XRCC3, TGS1, CIROP, FSTL1, PCSK6, NDUFAF5, GALNT9, GOLGB1, CALM2, CELF1, PCSK4, XRCC1, OR4K2, NEFM, MBD1, MARK1,
ESR1, MFSD6L, VDAC2, VAX2, LMNB1, H2AX, RP2, PPP2R5A, ACTN1, CELF6, TCEA1, SLC4A2, ATP5IF1, TLCD2, EIF3E, GOLGA4, HM13, CCDC83, HMGB3, HOXA4, ABHD14B, LAMC3, PRKCH, TRIM46, PSCA,
METTL18, ELK3, WDR36, WWTR1, LURAP1L, PLEKHM1, XKRX, MYO5B, ATP8A1, HPGD, RFX1, HAUS4, UQCRQ, PSMB7, BRD7, WNT11, SLC30A2, ARTN, ZNF865, NDUFAF8, LSP1, PRR5, INPPL1, WASHC3, KAT6A,
FASN, ZSCAN18, ZBTB2, GLUL, GPC5, MAPK6, TMEM245, CCT8, STON2, ZMIZ2, STXBP5L, RAD54L2, DNASE2, B3GNT9, PLSCR1, RMI2, YWHAZ, SPIN2B, GDF7, PWWP3A, BMP6, EAF1, KHSRP, SDHAF3, GDI1,
TMEM259, DST, INTS10, RPL17-C18orf32
